Organism: Homo sapiens
Source: Probes & Drugs

Targets (14):
- FGFR4 (fibroblast growth factor receptor 4): biochemical pActivity 5.73
- CCNA1 (cyclin A1): biochemical pActivity 6.64
- CCND2 (cyclin D2): biochemical pActivity 8.7
- CDK4 (cyclin dependent kinase 4): biochemical pActivity 8.7
- CCND3 (cyclin D3): biochemical pActivity 8.7
- FGFR3 (fibroblast growth factor receptor 3): biochemical pActivity 5.73
- CCNA2 (cyclin A2): biochemical pActivity 6.64
- FGFR2 (fibroblast growth factor receptor 2): biochemical pActivity 5.73
- PDGFRB (platelet derived growth factor receptor beta): biochemical pActivity 5.61
- CCND1 (cyclin D1): biochemical pActivity 8.7
- CDK2 (cyclin dependent kinase 2): biochemical pActivity 7.3
- FGFR1 (fibroblast growth factor receptor 1): biochemical pActivity 5.73
- NUAK1 (NUAK family kinase 1): biochemical pActivity 4.7
- PDGFRA (platelet derived growth factor receptor alpha): biochemical pActivity 5.61

Compound: PD086087
